Organism: Rattus norvegicus
Source: Alliance of Genome Resources disease annotations
Evidence codes: IEA electronic annotation

Associated genes (10):
- RT1-Bb (RT1 class II, locus Bb): implicated via orthology, IEA based on HLA-DQB1 (Hsa)
- Tlr9 (toll-like receptor 9): implicated via orthology, IEA based on TLR9 (Hsa)
- Ighe (immunoglobulin heavy constant epsilon): marker via orthology, IEA based on IGHE (Hsa)
- RT1-Db2 (RT1 class II, locus Db2): implicated via orthology, IEA based on HLA-DRB1 (Hsa)
- Cftr (CF transmembrane conductance regulator): implicated via orthology, IEA based on CFTR (Hsa)
- Ccl17 (C-C motif chemokine ligand 17): marker via orthology, IEA based on CCL17 (Hsa)
- Tnfrsf1a (TNF receptor superfamily member 1A): implicated via orthology, IEA based on TNFRSF1A (Hsa)
- RT1-Db1 (RT1 class II, locus Db1): implicated via orthology, IEA based on HLA-DRB1 (Hsa)
- Mbl2 (mannose binding lectin 2): implicated via orthology, IEA based on MBL2 (Hsa)
- RT1-B (RT1 class II, locus B): implicated via orthology, IEA based on HLA-DQB1 (Hsa)

Disease: allergic bronchopulmonary aspergillosis
An aspergillosis that involves an allergic reaction due to the spores of Aspergillus moulds (A. fumigatus), which colonizes the mucus in the airways causing inflammation. The disease has symptom cough, has symptom wheezing and has symptom fever.
Identifier: DOID:13166
Synonyms: allergic bronchopulmonary aspergilloses; pulmonary aspergillus disease
Parent terms: is a invasive aspergillosis; is a respiratory allergy
